HumanCyc Pathways
Organism: Homo sapiens
Source: Harmonizome
Sets of proteins participating in pathways from HumanCyc

ACAT1, BDH1, BDH2, HMGCL, HMGCS2 (ketogenesis)
AMDHD2, GNPDA1, GNPDA2 (N-acetylglucosamine degradation I)
SUOX (sulfite oxidation)
PRDX5, TXNRD1, TXNRD2, TXNRD3 (thioredoxin pathway)
NAMPT, NMNAT1, NMNAT2, NMNAT3 (NAD salvage; Any process that generates nicotinamide adenine dinucleotide (NAD) from derivatives of it, without de novo synthesis; salvage is usually from the degradation products nicotinic acid (Na) and nicotinamide (Nam). (Gene Ontology, GO_0034355))
HPRT1, PNP (guanine and guanosine salvage)
GART, MTHFD1 (tetrahydrofolate salvage from 5,10-methenyltetrahydrofolate)
DPYD, DPYS, UPB1 (thymine degradation; The chemical reactions and pathways resulting in the breakdown of thymine, 5-methyluracil, one of the two major pyrimidine bases present (as thymidine) in DNA but not found in RNA other than (as ribothymidine) in transfer RNA, where it is a minor base. (Gene Ontology, GO_0006210))
ARG1, ASL, ASS1, CPS1, OTC (urea cycle; The sequence of reactions by which arginine is synthesized from ornithine, then cleaved to yield urea and regenerate ornithine. The overall reaction equation is NH3 + CO2 + aspartate + 3 ATP + 2 H2O = urea + fumarate + 2 ADP + 2 phosphate + AMP + diphosphate. (Gene Ontology, GO_0000050))
ALDH2, ALDH3A2, AOC2, AOC3 (phenylethylamine degradation I)
GOT1, MPST (L-cysteine degradation II)
ASNS, GOT1 (asparagine biosynthesis; The chemical reactions and pathways resulting in the formation of asparagine, 2-amino-3-carbamoylpropanoic acid. (Gene Ontology, GO_0006529))
FDFT1, SQLE (epoxysqualene biosynthesis)
RAF1, YWHAB (MAP kinase cascade; An intracellular protein kinase cascade containing at least a MAPK, a MAPKK and a MAP3K. The cascade can also contain two additional tiers: the upstream MAP4K and the downstream MAP Kinase-activated kinase (MAPKAPK). The kinases in each tier phosphorylate and activate the kinases in the downstream tier to transmit a signal within a cell. (Gene Ontology, GO_0000165))
CDA, DPYD, DPYS, UPB1, UPP1, UPP2 (pyrimidine ribonucleosides degradation)
GCK, HK1, HK2, HK3, PGM1, PGM2 (GDP-glucose biosynthesis II)
CEPT1, CHKB, SELENOI, ETNK1, ETNK2, PCYT2 (phosphatidylethanolamine biosynthesis II)
DHPS, DOHH (hypusine biosynthesis; The modification of peptidyl-lysine to form hypusine, peptidyl-N6-(4-amino-2-hydroxybutyl)-L-lysine. (Gene Ontology, GO_0008612))
ALAD, ALAS1, ALAS2, HMBS, UROS (tetrapyrrole biosynthesis; The chemical reactions and pathways leading to the formation of tetrapyrroles, natural pigments containing four pyrrole rings joined by one-carbon units linking position 2 of one pyrrole ring to position 5 of the next. (Gene Ontology, GO_0033014))
SRM (spermidine biosynthesis; The chemical reactions and pathways resulting in the formation of spermidine, N-(3-aminopropyl)-1,4-diaminobutane. (Gene Ontology, GO_0008295))
CARNS1 (carnosine biosynthesis; The chemical reactions and pathways resulting in the formation of the dipeptide beta-alanyl-L-histidine (carnosine). (Gene Ontology, GO_0035499))
PTDSS1 (phosphatidylserine biosynthesis I)
ALOX15, ALOX5 (resolvin D biosynthesis)
MOCOS (thio-molybdenum cofactor biosynthesis)
CRLS1, PGS1, PTPMT1 (cardiolipin biosynthesis)
DCT, TRPC1, TYR, TYRP1 (eumelanin biosynthesis)
CDA, UCK1, UCK2, UCKL1 (pyrimidine ribonucleosides salvage I)
ADO, CDO1, CSAD (taurine biosynthesis; The chemical reactions and pathways resulting in the formation of taurine (2-aminoethanesulfonic acid), a sulphur-containing amino acid derivative important in the metabolism of fats. (Gene Ontology, GO_0042412))
ALDH18A1, PYCR1, PYCR2 (proline biosynthesis; The chemical reactions and pathways resulting in the formation of proline (pyrrolidine-2-carboxylic acid), a chiral, cyclic, nonessential alpha-amino acid found in peptide linkage in proteins. (Gene Ontology, GO_0006561))
CYP51A1, HSD17B7, LBR, MSMO1, NSDHL, TM7SF2 (zymosterol biosynthesis; The chemical reactions and pathways resulting in the formation of zymosterol, (5alpha-cholesta-8,24-dien-3beta-ol). (Gene Ontology, GO_0036197))
